Organism: Mus musculus
Source: MSigDB 2026.2.Mm, Mammalian Phenotype Ontology

Members (10):
Sik3, Shank3, Hnrnph2, Gabbr2, mt-Nd6, Npas2, Per3, Per1, Mecp2, Echs1

Gene set: MP_ABNORMAL_BRAIN_DELTA_WAVE_PATTERN
any anomaly in the standard pattern of rhythmic and rapid fluctuation of electrical potential in the 0.5-4 Hz range between parts of the brain, often visualized on an electroencephalogram (EEG)
Exact source: MP:0014624
